# sodium ion transmembrane transport

Organism: Danio rerio
Source: ZFIN single-gene phenotypes, by affected structure or process
Aspect: biological process

A process in which a sodium ion is transported from one side of a membrane to the other by means of some agent such as a transporter or pore.

Genes whose perturbation gives this phenotype (1):
- tph1b (tryptophan hydroxylase 1b): (decreased occurrence) tph1b<f234jy/f234jy> ZDB-PUB-190826-25

Further genes annotated to more specific terms (4):
- atp6v1aa (ATPase H+ transporting V1 subunit Aa)
- gcm2 (GCM transcription factor 2)
- rhcgb (Rh family C glycoprotein b)
- cldnb (claudin b)

Identifier: GO:0035725
Synonyms: sodium ion membrane transport
Parent terms: is a sodium ion transport; is a monoatomic cation transmembrane transport
Child terms with annotated genes: sodium ion export across plasma membrane (1); sodium ion import across plasma membrane (4)
